microRNA set: Arl15
Species: Mus musculus
Database: miEAA, miRTarBase mature

microRNAs (20):
- mmu-miR-190a-5p
- mmu-miR-1b-5p
- mmu-miR-297b-3p
- mmu-miR-30e-5p
- mmu-miR-344d-3p
- mmu-miR-344e-3p
- mmu-miR-34b-5p
- mmu-miR-410-3p
- mmu-miR-466a-3p
- mmu-miR-466b-3p
- mmu-miR-466c-3p
- mmu-miR-466d-3p
- mmu-miR-466e-3p
- mmu-miR-466m-3p
- mmu-miR-466n-3p
- mmu-miR-466o-3p
- mmu-miR-466p-3p
- mmu-miR-467g
- mmu-miR-669f-3p
- mmu-miR-669m-3p
